keto-deoxynonulosonic acid (KDN) cytidylyltransferase activity
Bos taurus, Gene Ontology annotations

Catalysis of the reaction: CTP + KDN = diphosphate + CMP-KDN.

Identifier: GO:0090633
Synonyms: CMP-KDN synthetase activity; cytidine 5'-monophospho-2-Keto-3-deoxy-D-glycero-D-galacto-nononic acid synthetase activity
Parent terms: is a cytidylyltransferase activity
Aspect: molecular function
Evidence codes: IDA direct assay

Genes annotated directly (1):
- CMAS (cytidine monophosphate N-acetylneuraminic acid synthetase): enables, IDA PMID:8381411
